# GOBP_NEGATIVE_REGULATION_OF_MICROTUBULE_POLYMERIZATION_OR_DEPOLYMERIZATION

Organism: Homo sapiens
Source: MSigDB 2026.2.Hs, GO biological process

negative regulation of microtubule polymerization or depolymerization

Members (37):
ARHGEF2, FKBP4, MAP1B, SNCA, TAOK1, MID1IP1, DYRK1A, KATNB1, CAMSAP2, ATXN7, GAS2L2, STMN2, MAPRE1, EML2, CLIP3, TUBB4A, TBCD, SPEF1, ARHGEF7, CKAP2, INPP5J, APC, CIB1, HDAC6, TPX2,
FGF13, CDH5, TTBK2, CLASP2, HDGFL3, APC2, GAS2L1, BMERB1, CLASP1, TRIM54, MAP2, NAV3

Exact source: GO:0031111
